Organism: Gallus gallus
Source: Gene Ontology annotations
Aspect: biological process
Evidence codes: IEA electronic annotation

Genes annotated directly (2):
- CYFIP1 (cytoplasmic FMR1 interacting protein 1): involved in, IEA
- CYFIP2 (cytoplasmic FMR1 interacting protein 2): involved in, IEA

GO term: positive regulation of neurotrophin TRK receptor signaling pathway
Any process that activates or increases the frequency, rate or extent of the neurotrophin TRK receptor signaling pathway.
Identifier: GO:0051388
Synonyms: positive regulation of nerve growth factor receptor signalling pathway; positive regulation of NGF receptor signaling pathway; positive regulation of NGF receptor signalling pathway; up regulation of nerve growth factor receptor signaling pathway; up-regulation of nerve growth factor receptor signaling pathway; upregulation of nerve growth factor receptor signaling pathway
Parent terms: is a positive regulation of signal transduction; is a regulation of neurotrophin TRK receptor signaling pathway
Regulates: positively regulates neurotrophin TRK receptor signaling pathway
